Organism: Escherichia coli K-12
Source: Gene Ontology annotations
Aspect: biological process
Evidence codes: IEA electronic annotation

Genes annotated directly (1):
- gss (fused glutathionylspermidine amidase/glutathionylspermidine synthetase): involved in, IEA

Further genes annotated to more specific terms (6):
- speA (biosynthetic arginine decarboxylase)
- speC (constitutive ornithine decarboxylase)
- speG
- speB (agmatinase)
- speE
- speD (S-adenosylmethionine decarboxylase proenzyme)

GO term: spermidine metabolic process
The chemical reactions and pathways involving spermidine, N-(3-aminopropyl)-1,4-diaminobutane.
Identifier: GO:0008216
Synonyms: spermidine metabolism
Parent terms: is a polyamine metabolic process
Child terms with annotated genes: spermidine biosynthetic process (5); spermidine catabolic process (1)
